complement component 6 deficiency
Rattus norvegicus, Rat Genome Database disease ontology annotations

A complement deficiency that is characterized by recurrent bacterial infections, has material basis in mutation in the C6 gene.

Identifier: DOID:0060299
Synonyms: C6D; C6 Deficiency; C6-RELATED DISORDERS
Parent terms: is a complement deficiency
Evidence codes: ISO sequence orthology

Genes annotated directly (1):
- C6 (complement C6): ISO from CTD; ISO from OMIM; ISO from ClinVar PMID:10632667
